Organism: Mus musculus
Source: Gene Ontology annotations
Aspect: biological process
Evidence codes: IEA electronic annotation; ISO sequence orthology

Genes annotated directly (1):
- Cyp4b1 (cytochrome P450, family 4, subfamily b, polypeptide 1): involved in, ISO; IEA

Further genes annotated to more specific terms (2):
Ugt1a1, Ugt2b1

GO term: biphenyl metabolic process
The chemical reactions and pathways involving biphenyl, a toxic aromatic hydrocarbon used as a heat transfer agent, as a fungistat in packaging citrus fruits and in plant disease control. Biphenyl can be chlorinated with 1-10 chlorine molecules to form polychlorinated biphenyls (PCBs).
Identifier: GO:0018879
Synonyms: biphenyl metabolism; xenene metabolic process; xenene metabolism
Parent terms: is a benzene-containing compound metabolic process
Child terms with annotated genes: biphenyl catabolic process (2)
